Gene set: histone deacetylase complex
Species: Homo sapiens
Database: Harmonizome dataset GO Cellular Component Annotations 2015
Description: A protein complex that possesses histone deacetylase activity. (Gene Ontology, GO_0000118)
Link: http://amigo.geneontology.org/amigo/term/GO:0000118
Set type: cellular component

Genes (54):
APPL1, APPL2, BRMS1, BRMS1L, CBX5, CHD3, CHD4, CHD5, CIRSR, CSNK2A1, GATAD2A, HDAC1, HDAC10, HDAC11, HDAC2, HDAC3, HDAC4, HDAC5, HDAC6, HDAC7, HDAC8, HDAC9, HEY2, HINT1, ING2,
MBD2, MBD3, MECOM, MORF4L1, MTA1, MTA2, NACC2, NCOR1, NRIP1, PHF12, PHF21A, RBBP4, RBBP7, RERE, SALL1, SALL2, SAP18, SAP30, SATB2, SIN3A, SIN3B, SINHCAF, SUDS3, TAF6L, TAL1,
TBL1X, TBL1XR1, TBL1Y, ZNF217
